resistant to copper
Caenorhabditis elegans, WormBase phenotype annotations

Animals fail to respond to the concentration of copper that elicits a response in control animals. Alternatively, animals require increased concentration or longer exposure to copper to elicit the response compared to control animals.

Identifier: WBPhenotype:0000671
Parent terms: is a copper response variant; is a chemical resistant

Genes whose perturbation gives this phenotype (8):
- age-1 (Phosphatidylinositol 3-kinase age-1): (allele) WBPaper00004599
- cdf-1 (Cation diffusion facilitator family protein 1;Zinc transporter 1): (allele) WBPaper00006388
- sur-7 (SUppressor of activated let-60 Ras): (allele) WBPaper00006388
- daf-2 (Insulin-like receptor subunit beta;Protein kinase domain-containing protein;receptor protein-tyrosine kinase): (allele) WBPaper00004599
- haly-1 (Histidine ammonia-lyase): (allele) WBPaper00038278
- natc-1 (Protein MAK10 homolog): (allele) WBPaper00045887
- osm-9 (Ion transport domain-containing protein): (allele) WBPaper00059946
- ocr-2 (Ion transport domain-containing protein): (allele) WBPaper00059946
